Organism: Homo sapiens
Source: Enrichr library Cancer Cell Line Encyclopedia
Set type: genes highly expressed in a cancer cell line relative to other lines
Resource: https://portals.broadinstitute.org/ccle/home

Genes (209):
RIMS2, DAPK2, RBPJL, CCDC160, GCNT4, LTB4R2, FLT4, BIRC7, ARK2N, KIDINS220, LOC100507106, FAM110B, FHAD1, ZFP64, MMP10, LBX1-AS1, COL9A1, LOC100499489, LOC641365, IGDCC3, LBX1, FBXO28, OLFML1, KCNAB1, CTNNBIP1,
GABRA5, COL11A1, DCSTAMP, F2RL2, SYT14, ZNF106, RTN4RL1, AQP8, LINC00052, IL17RD, CA14, AHCYL2, C2orf80, KCNJ4, HTR7P1, CPAMD8, PRDM16-DT, MAP2K5, HSPB2, LOC100506655, ANGPT2, RIMBP2, ZFR2, MEOX1, KCNJ2,
PDE11A, HOXB13, KAZALD1, AIFM3, EGFL6, GPM6B, PSG3, LHX6, ATP2A1, MEIS3, LIN28A, LOC100287015, SPATS1, PKNOX2, LOC201477, RPRM, SOST, NXPH3, GPC3, PALMD, GBX2, CTSF, IQCF2, TMEM190, SEBOX,
DPYS, LOC100132735, RTN4R, ZSCAN10, LOC440028, CHD5, MEIOB, NYNRIN, JPH3, ZBTB8B, TP53I11, NOS3, FGF11, OR5P2, ALPG, PRDM16, PSG11, TDRP, ARSI, MIOS, SAMD11, POLL, DMRTA1, TMEM201, TMEM151B,
SPAG6, MACO1, TMEM178A, OTX2, ZIC5, STX18, RGS9BP, DLX3, NTNG1, ADRA1B, PSG9, NLGN4Y, KCNJ2-AS1, CRYGC, INSYN1, CCDC89, LSAMP-AS1, KIF25-AS1, COL26A1, RBPMS2, MSX1, LGI1, PCDHAC2, DAO, WNT2B,
LOC100506247, PRKG1, PSG2, CD177, USP51, DPCD, ACTN3, FMO1, RBPJ, MAP9, MPP2, FOXB1, IP6K3, CCDC8, SKIDA1, LSAMP, IQCH, BTRC, DPP6, LOC387647, CA11, NMRK2, LOC100506816, ZNF214, WFIKKN1,
LINGO1, PRTG, LMX1B, PALM3, SLC8A1, LOC728723, DIXDC1, PLPPR5, RFPL1, LOC284865, SIK2, CPNE5, FGFBP3, PPP2R1B, SNCA, ATOH7, PLPPR4, LOC641364, DLX4, TSPAN10, FGFR2, ZFYVE26, SOX8, MYOC, HES7,
FAM110D, KCNK15, PSG1, SPAG17, PGK2, LOC100505573, GSG1, TUBBP5, HOATZ, IGFN1, LOC100507634, EXTL1, PYGM, HSD17B14, UBE4B, SEMA6B, ZSCAN4, MBL2, WIF1, FGF20, AQR, HPS3, CGNL1, CROCC, GPHA2,
APOE, OTX2-AS1, CCDC81, CALY, MMRN1, DNM3OS, SALL4, GPR162, LOC441666

Gene list: G401 SOFT TISSUE
